hydro-lyase activity (GO:0016836)
Saccharomyces cerevisiae, YeastEnrichr library GO Molecular Function 2018

Set type: genes annotated to a Gene Ontology molecular function

Genes (36):
FOX2, HTD2, ERR2, NCE103, ACO1, ENO2, LYS4, PUS5, NNR2, FAS1, CYS4, ERR3, TRP5, FUM1, DDI2, MDE1, HSP32, ILV3, ERR1, PHA2, HSP31, HEM4, PHS1, ERG10, ENO1,
DDI3, ARO1, SNO4, TCD1, TCD2, HIS3, HSP33, PDH1, LEU1, HEM2, ACO2
